Disease: neurodevelopmental disorder with ataxia and brain abnormalities
Species: Drosophila melanogaster
Database: Alliance of Genome Resources disease annotations
Description: A mitochondrial metabolism disease characterized by developmental delay, microcephaly, facial dysmorphism, epilepsy, spasticity, cerebellar ataxia and nystagmus, sensorineural hearing loss, optic atrophy, and bulbar dysfunction with neonatal/infantile onset that has material basis in homozygous mutation in the PTPMT1 gene on chromosome 11p11.
Identifier: DOID:0070808
Synonyms: NEDAXBA
Parent terms: is a autosomal recessive disease; is a microcephaly; is a epilepsy; is a mitochondrial metabolism disease; is a Facies; is a Neurodevelopmental Disorders; is a Ataxia
Evidence codes: IEA electronic annotation

Associated genes (1):
- PTPMT1 (Protein tyrosine phosphatase, mitochondrial 1): implicated via orthology, IEA based on PTPMT1 (Hsa)
